ATP-dependent chromatin remodeler activity
Nakaseomyces glabratus CBS 138, Gene Ontology annotations

An activity, driven by ATP hydrolysis, that modulates the contacts between histones and DNA, resulting in a change in chromosome architecture within the nucleosomal array, leading to chromatin remodeling.

Identifier: GO:0140658
Synonyms: ATP hydrolysis-dependent chromatin remodeler activity; ATP-dependent chromatin remodeller activity; ATPase-dependent chromatin remodeler activity
Parent terms: is a ATP-dependent activity, acting on DNA
Child terms with annotated genes: ATP-dependent histone chaperone activity (3); histone octamer slider activity (1)
Aspect: molecular function
Evidence codes: IEA electronic annotation

Genes annotated directly: enables, IEA (13):
CAGL0A03432g CAGL0B05049g CAGL0G09493g CAGL0H05533g CAGL0I01694g CAGL0I04224g CAGL0K07766g CAGL0M01958g INO80 IRC5 ISW1 ISW2 SWR1

Further genes annotated to more specific terms (4):
CAGL0F05159g, CAGL0G00528g, CAGL0H06391g, STH1
